Organism: Homo sapiens
Source: singleCellBase
Tissue: Lung

Markers, PMID 29988129 (2):
- AGER (advanced glycosylation end-product specific receptor)
- CAV1 (caveolin 1)

Cell type: Flat alveolar type 1 cells, Lung
Subtypes: ALVEOLAR 3
Papers: Phenotype molding of stromal cells in the lung tumor microenvironment
